Transcription factor: PKM (pyruvate kinase M1/2)
Species: Homo sapiens
Database: TransmiR v3, literature

Activated microRNAs (1):
- hsa-mir-124: PMID 24619225

Repressed microRNAs (1):
- hsa-mir-205: PMID 26183399
